coenzyme A biosynthetic process
Homo sapiens, miEAA, miRPathDB GO Biological process mature

microRNAs (1):
- hsa-miR-144-3p
